Organism: Xenopus tropicalis
Source: Gene Ontology annotations
Aspect: biological process
Evidence codes: IBA biological aspect of ancestor; IEA electronic annotation

Genes annotated directly (3):
- mmab: acts upstream of or within, IEA
- mmachc: involved in, IBA
- mmadhc: acts upstream of or within, IEA | involved in, IBA

GO term: cobalamin metabolic process
The chemical reactions and pathways involving cobalamin (vitamin B12), a water-soluble vitamin characterized by possession of a corrin nucleus containing a cobalt atom.
Identifier: GO:0009235
Synonyms: cobalamin metabolism; vitamin B12 metabolic process; vitamin B12 metabolism
Parent terms: is a tetrapyrrole metabolic process
